# positive regulation of Wnt protein secretion

Organism: Bos taurus
Source: Gene Ontology annotations
Aspect: biological process
Evidence codes: IEA electronic annotation

Any process that activates or increases the frequency, rate or extent of the controlled release of a Wnt protein from a cell.

Genes annotated directly (1):
- PTPN23 (protein tyrosine phosphatase non-receptor type 23): involved in, IEA

Identifier: GO:0061357
Parent terms: is a positive regulation of cell communication; is a positive regulation of signaling; is a positive regulation of protein secretion; is a regulation of Wnt protein secretion
Regulates: positively regulates Wnt protein secretion
